Hypotriglyceridemia
Homo sapiens, Human Phenotype Ontology gene annotations

The concentration of triglyceride in the blood circulation is below the lower limit of normal.

Identifier: HP:0012153
Synonyms: Decreased circulating Tg levels; Decreased plasma Tg levels; Decreased triglyceride concentration; Decreased triglyceride level; Decreased triglyceride level in blood; Low blood triglyceride levels
Parent terms: is a Hypolipidemia

Genes with this phenotype in their diseases (8):
- ANGPTL3 (angiopoietin like 3): familial hypobetalipoproteinemia 2 (OMIM:605019)
- APOC3 (apolipoprotein C3): apolipoprotein c-III deficiency (OMIM:614028)
- CCT5 (chaperonin containing TCP1 subunit 5): hereditary sensory and autonomic neuropathy with spastic paraplegia (OMIM:256840, 2/2)
- GALNT2 (polypeptide N-acetylgalactosaminyltransferase 2): congenital disorder of glycosylation, type iit (OMIM:618885, 2/6)
- MTTP (microsomal triglyceride transfer protein): Abetalipoproteinemia (ORPHA:14, frequent)
- NGLY1 (N-glycanase 1): Alacrimia-choreoathetosis-liver dysfunction syndrome (ORPHA:404454, frequent)
- PCYT1A (phosphate cytidylyltransferase 1A, choline): Spondylometaphyseal dysplasia-cone-rod dystrophy syndrome (ORPHA:85167, occasional)
- SAR1B (secretion associated Ras related GTPase 1B): chylomicron retention disease (OMIM:246700)
